Disease: eyelid disease
Species: Mus musculus
Database: Alliance of Genome Resources disease annotations
Description: An adnexa disease that is located in the eyelid.
Identifier: DOID:530
Synonyms: eyelid diseases
Parent terms: is a skin disease; is a eye disease
Child terms with annotated genes: ptosis (22); Barber-Say syndrome (1); familial isolated trichomegaly (1); cryptophthalmia (4); blepharophimosis (7); ectropion (2); eyelid benign neoplasm (1); blepharospasm (2); blepharitis (1); vitreous disease (19)
Evidence codes: IEA electronic annotation

Associated genes (19):
- H2-M3 (histocompatibility 2, M region locus 3): implicated via orthology, IEA based on HLA-B (Hsa)
- H2-M2 (histocompatibility 2, M region locus 2): implicated via orthology, IEA based on HLA-B (Hsa)
- H2-M10.4 (histocompatibility 2, M region locus 10.4): implicated via orthology, IEA based on HLA-B (Hsa)
- H2-L (histocompatibility 2, D region locus L): implicated via orthology, IEA based on HLA-B (Hsa)
- H2-Q4 (histocompatibility 2, Q region locus 4): implicated via orthology, IEA based on HLA-B (Hsa)
- Foxc2 (forkhead box C2): implicated via orthology, IEA based on FOXC2 (Hsa)
- H2-T23 (histocompatibility 2, T region locus 23): implicated via orthology, IEA based on HLA-B (Hsa)
- H2-K1 (histocompatibility 2, K1, K region): implicated via orthology, IEA based on HLA-B (Hsa)
- H2-Q8 (histocompatibility 2, Q region locus 8): implicated via orthology, IEA based on HLA-B (Hsa)
- H2-Q10 (histocompatibility 2, Q region locus 10): implicated via orthology, IEA based on HLA-B (Hsa)
- H2-Eb1 (histocompatibility 2, class II antigen E beta): implicated via orthology, IEA based on HLA-DRB1 (Hsa)
- H2-Q7 (histocompatibility 2, Q region locus 7): implicated via orthology, IEA based on HLA-B (Hsa)
- H2-Q2 (histocompatibility 2, Q region locus 2): implicated via orthology, IEA based on HLA-B (Hsa)
- H2-Eb2 (histocompatibility 2, class II antigen E beta2): implicated via orthology, IEA based on HLA-DRB1 (Hsa)
- H2-Q1 (histocompatibility 2, Q region locus 1): implicated via orthology, IEA based on HLA-B (Hsa)
- H2-Q6 (histocompatibility 2, Q region locus 6): implicated via orthology, IEA based on HLA-B (Hsa)
- H2-M10.1 (histocompatibility 2, M region locus 10.1): implicated via orthology, IEA based on HLA-B (Hsa)
- H2-M10.2 (histocompatibility 2, M region locus 10.2): implicated via orthology, IEA based on HLA-B (Hsa)
- H2-D1 (histocompatibility 2, D region locus 1): implicated via orthology, IEA based on HLA-B (Hsa)

Further genes annotated to more specific terms (57):
- Serpinf1 (serine (or cysteine) peptidase inhibitor, clade F, member 1)
- Kat6b (K(lysine) acetyltransferase 6B)
- Acta1 (actin alpha 1, skeletal muscle)
- Tubb4a (tubulin, beta 4A class IVA)
- Frem2 (Fras1 related extracellular matrix protein 2)
- Kng2 (kininogen 2)
- Tubb2b (tubulin, beta 2B class IIB)
- Apoa4 (apolipoprotein A-IV)
- Tubb3 (tubulin, beta 3 class III)
- Twist2 (twist basic helix-loop-helix transcription factor 2)
- Acta2 (actin alpha 2, smooth muscle, aorta)
- Actbl2 (actin, beta-like 2)
- Actg1 (actin, gamma, cytoplasmic 1)
- Fgf5 (fibroblast growth factor 5)
- Lta (lymphotoxin A)
- Scarf2 (scavenger receptor class F, member 2)
- Bdnf (brain derived neurotrophic factor)
- Atoh7 (atonal bHLH transcription factor 7)
- Actb (actin, beta)
- Wnt10a (WNT family member 10A)
- Ctnnd1 (catenin delta 1)
- Fgf2 (fibroblast growth factor 2)
- Ager (advanced glycosylation end product-specific receptor)
- Grip1 (glutamate receptor interacting protein 1)
- Pnpla7 (patatin-like phospholipase domain containing 7)
- Tubb1 (tubulin, beta 1 class VI)
- Phox2a (paired-like homeobox 2a)
- Tubb6 (tubulin, beta 6 class V)
- Icam1 (intercellular adhesion molecule 1)
- Cdh1 (cadherin 1)
- Igfbp6 (insulin-like growth factor binding protein 6)
- Col11a1 (collagen, type XI, alpha 1)
- Kng1 (kininogen 1)
- Il1rn (interleukin 1 receptor antagonist)
- Actg2 (actin, gamma 2, smooth muscle, enteric)
- Frem1 (Fras1 related extracellular matrix protein 1)
- Med12 (mediator complex subunit 12)
- Drd5 (dopamine receptor D5)
- Il6 (interleukin 6)
- Actc1 (actin, alpha, cardiac muscle 1)
- Cat (catalase)
- Edn1 (endothelin 1)
- Foxl2 (forkhead box L2)
- Tubb5 (tubulin, beta 5 class I)
- Fras1 (Fraser extracellular matrix complex subunit 1)
- Tubb2a (tubulin, beta 2A class IIA)
- Pdgfb (platelet derived growth factor subunit B)
- Lrp5 (low density lipoprotein receptor-related protein 5)
- Ube3b (ubiquitin protein ligase E3B)
- E330023G01Rik (RIKEN cDNA E330023G01 gene)
- Smarca2 (SWI/SNF related BAF chromatin remodeling complex subunit ATPase 2)
- Colec11 (collectin sub-family member 11)
- Fbxo7 (F-box protein 7)
- Capn5 (calpain 5)
- Tubb4b (tubulin, beta 4B class IVB)
- Pnpla6 (patatin-like phospholipase domain containing 6)
- Hgf (hepatocyte growth factor)
